Organism: Homo sapiens
Source: Harmonizome
Sets of proteins targeted by drugs by manual literature curation

EGFR, ERBB2 (IGN311)
CTRB1 (PHENYLALANYLMETHYLCHLORIDE)
CCL3 (ROX-888)
ABCC1, ABCC6, ABCG2, SLC22A5 (Dactinomycin)
YWHAE (Fusicoccin; An acetate ester that has formula C36H56O12. (Chemical Entities of Biological Interest Ontology, CHEBI_51015))
PRSS1 (Zk-806450)
ACHE (1-ETHOXY-2-(2-ETHOXYETHOXY)ETHANE; A polyether that consists of undecane in which the carbon atoms at positions 3, 6 and 9 are replaced by oxygen atoms. (Chemical Entities of Biological Interest Ontology, CHEBI_44664))
ALB, PLA2G2E, SLC22A6 (Oxyphenbutazone)
LYZ (Dodecyl Sulfate)
CTSF (WRR-99)
CACNA1G (Methsuximide)
KCNJ11, KCNJ8, PDE3A, TNNC1 (Levosimendan)
MMP20, PPARA (Fenofibrate; A chlorobenzophenone that is (4-chlorophenyl)(phenyl)methanone substituted by a [2-methyl-1-oxo-1-(propan-2-yloxy)propan-2-yl]oxy group at position 1 on the phenyl ring. (Chemical Entities of Biological Interest Ontology, CHEBI_5001))
BCL2, TUBA4A (S-8184)
PLA2G4A (Duramycin; A 19-membered heterodetic cyclic peptide that is isolated from Streptoverticillium cinnamoneus. It exhibits antiproliferative properties and induces apoptosis in tumour cells and has been used for treatment of cystic fibrosis. (Chemical Entities of Biological Interest Ontology, CHEBI_77834))
NR3C1, SERPINA6, SMO (Fluocinonide)
CHRM1, CHRM2, CHRM3 (Anisotropine Methylbromide; A quaternary ammonium salt resulting from the reaction of the amino group of anisotropine with methyl bromide. (Chemical Entities of Biological Interest Ontology, CHEBI_2739))
LDHA, LDHB, SLC16A3 (Oxamic Acid; The monoamide of oxalic acid. (Chemical Entities of Biological Interest Ontology, CHEBI_18058))
HRH1 (Meclizine)
GNPDA1 (16g)
ESR1 (N-[(1R)-3-(4-HYDROXYPHENYL)-1-METHYLPROPYL]-2-(2-PHENYL-1H-INDOL-3-YL)ACETAMIDE)
ABCB1, ADRB1, ADRB2, CYP2C19, CYP2D6, SLC22A2 (Metoprolol; A propanolamine that is 1-(propan-2-ylamino)propan-2-ol substituted by a 4-(2-methoxyethyl)phenoxy group at position 1. (Chemical Entities of Biological Interest Ontology, CHEBI_6904))
CYP1A1, CYP1A2, CYP2A13, CYP2A6 (Methoxsalen)
ADH1C (Cpad)
SERPING1 (C1-INH)
HPSE, SELP, SERPINC1, TFPI, VEGFA (Dalteparin)
ABCB1, CYP1A1, CYP1A2, TUBA1A, TUBB4B (Albendazole)
MTOR, PIK3CA, PIK3CB, PIK3CD, PIK3CG (XL765; A sulfonamide obtained by formal condensation of the sulfonic acid group of 4-[(3-methoxy-4-methylbenzoyl)amino]benzenesulfonic acid with the primary aromatic amino group of N-(3,5-dimethoxyphenyl)quinoxaline-2,3-diamine. A dual PI3K/mTOR inhibitor used in cancer treatment. (Chemical Entities of Biological Interest Ontology, CHEBI_71958))
PGAM2, PGK1, TPI1 (3-Phosphoglyceric Acid; A monophosphoglyceric acid having the phospho group at the 3-position. It is an intermediate in metabolic pathways like glycolysis and calvin cycle. (Chemical Entities of Biological Interest Ontology, CHEBI_17050))
AOC3 (6-hydroxydopa quinone)

Collection: DrugBank Drug Targets
